# ZBED9 (SCAN domain containing 3)

Organism: Homo sapiens
Source: ChEA3, GTEx co-expression library
Content: the 300 genes whose expression follows the factor's most closely across GTEx samples

Co-expressed genes (300):
KASH5 HORMAD2 TEX14 LINC01206 TEX30 SYCE1 GRK4 RNF17 FKBP6 DDX4 MOV10L1 ZPBP2 KDM4D STK31 TCAM1P CCDC158 EID3 MARCHF11 SPATA22 SHCBP1L EXD1 HSF2BP C5orf47 HSF5 RBMXL2
DNAJC5G TBL2 ZNF541 SYNGR4 RBM46 DRC5 CCDC87 MAEL KRABD1 STKLD1 ASZ1 SLC25A31 DPY19L2P2 TERB1 ABCA17P NUP210L ZFAND4 C9orf43 TKTL2 LINC00837 MEIOC WDR87 PHF7 CATSPERG PRRC2A
PRR19 ADAM2 KCTD19 CATSPERE CCDC172 DNAAF8 SPDYA IFT122 DMRTB1 MAJIN GGA1 SYCP3 ZPBP SLC9B1 PFN4 TTC21A CCDC136 HDGFL1 YBX2 AGBL5 DMRTC2 SPINK2 PSMA8 DNAH8 SPATA33
PPM1G SRRM2-AS1 TPTE2 LINC02901 EFCAB5 ZC3H14 TSGA10 ZNF473 TERB2 DAZL IHO1 POM121L2 REXO5 MEIOB LRRIQ3 DRC10 LEF1-AS1 AURKC SLCO6A1 FAR2P1 LDHC LINC01606 BRDT DEUP1 TDRD6
C2orf42 DCAF4L2 LCA5L KRT18P55 C1orf94 TESMIN MROH2B USP29 GLB1L RNF32 ACRBP PIWIL1 TMEM225B BRD8 PABPC3 HORMAD1 ADAD2 DSCR8 BOLL LRWD1 PRPS1L1 FAM186B LINC00661 TDRD5 IQUB
TTLL13 GPR137 CCDC42 TPD52L3 CCDC157 EFCAB6 COX8C CATSPERT PAPOLB LINC02475 FAM225A ROPN1 SMC1B ODF2 SAYSD1 C1orf167 MORC2-AS1 SPACA1 STAG3 ADAM30 C16orf95 CHCT1 PPP3R2 CCER1 WDR62
TUBA3C SOX30 GTSF1 SYCE2 MYADML ADAM32 TUBB4B LRRC36 SAMD15 TCP10L3 SYCE3 PCSK4 NUTM1 ACRV1 ANKRD7 LRRC27 CFAP184 LINC01815 C1orf56 SPATA8 ADCY10 TMPRSS12 PIH1D2 AXDND1 RPL10L
TULP2 SLC6A16 ZC2HC1C LINC01015 ZMYND10 CCDC110 SEPTIN12 PCYT2 ERICH6 LINC01838 LINC00567 CCDC62 LINC00879 C16orf96 LDHAL6B MRGBP SLC25A3P1 ADAM18 SYCP1 BOD1L2 REC114 CCDC38 PDHA2 FAM217A BTG4
CALR3 RNF113B SPATA16 CCT6B MGAT4D TSPYL6 LINC00905 CFAP206 MARCHF10 RSPH6A TCP10L CETN3 RFPL3S CFAP53 ADAM29 COX6B2 COIL RAB11FIP5 KLHL10 SPATA31D1 MEX3B TDRD1 DYDC1 SPATA4 KIF24
TTC29 RPL39L ACR SPA17 IZUMO4 PHKG2 RUVBL2 MYCBPAP DYNLRB2 ADAD1 C16orf90 FNDC11 FBXO24 CETN1 DDI1 CFAP99 SPESP1 FAM221B DDX25 CABYR LEKR1 GSTM3 GKAP1 DBIL5P GK2
IL13 FAM225B DDX20 CATSPERD KDM5B CABLES2 SPATA17 SSX2IP MORC1 LINC00930 LINC02076 RGS22 OR2H1 ODAD4 SPATA31F1 TDRD12 FAM228A SLC9C2 KIF4B FOXN4 ELP5 CCDC150 REEP6 ZNF546 LINC00654
ERICH2 TCP11 DOT1L ZC3H11D ZNF560 DRC7 PPP1R2B PRKACG TSACC RIBC2 AKAP3 RAD17 TEKT3 ANKRD30BL CAPN11 DRICH1 SMKR1 NT5C1B CCDC89 FER1L5 DNAH14 POTEC MCHR2-AS1 ZCWPW1 CCDC116
